Organism: Mus musculus
Source: Alliance of Genome Resources disease annotations
Evidence codes: IEA electronic annotation

Associated genes (10):
- Wt1 (WT1 transcription factor): implicated via orthology, IEA based on WT1 (Hsa)
- Ezh2 (enhancer of zeste 2 polycomb repressive complex 2 subunit): implicated via orthology, IEA based on EZH2 (Hsa)
- H19 (H19, imprinted maternally expressed transcript): implicated via orthology, IEA based on H19 (Hsa)
- Vegfa (vascular endothelial growth factor A): implicated via orthology, IEA based on VEGFA (Hsa)
- Suz12 (SUZ12 polycomb repressive complex 2 subunit): implicated via orthology, IEA based on SUZ12 (Hsa)
- Six2 (sine oculis-related homeobox 2): implicated via orthology, IEA based on SIX2 (Hsa)
- Bmi1 (Bmi1 proto-oncogene, polycomb ring finger): implicated via orthology, IEA based on BMI1 (Hsa)
- Pax2 (paired box 2): implicated via orthology, IEA based on PAX2 (Hsa)
- Sall1 (spalt like transcription factor 1): implicated via orthology, IEA based on SALL1 (Hsa)
- Tek (TEK receptor tyrosine kinase): implicated via orthology, IEA based on TEK (Hsa)

Disease: renal Wilms' tumor
Identifier: DOID:5176
Synonyms: kidney Wilms tumor; nonanaplastic renal Wilm's tumor; nonanaplastic renal Wilm's tumour; nonanaplastic renal Wilms tumor; renal Wilms' tumour
Parent terms: is a nephroblastoma
